abnormal interleukin-13 secretion
Mus musculus (genes given as human orthologs), Harmonizome dataset MPO Gene-Phenotype Associations

anomaly in the production or release of a cytokine synthesized by T-cells that produces proliferation, immunoglobulin isotype switching, and immunoglobulin production by immature B-cells, and appears to play a role in regulating inflammatory and immune responses (Mammalian Phenotype Ontology, MP_0008671)

Link: http://www.informatics.jax.org/searches/Phat.cgi?id=MP:0008671
Set type: phenotype
Association: gene-phenotype associations from phenotyping studies of knockout mice
Measurement: association by various assays depending on phenotype

Genes (44):
LIG4, ATF3, NFATC2IP, NFATC2, BHLHE41, NFIL3, IL17RA, FPR2, SIRT7, ITK, TNFRSF21, SDC1, IL17RB, IL4, POU2AF1, IL25, MEFV, MMP9, STIM1, PRKCQ, IL13, FLG, TNFSF13, HRH1, RGS16,
TSLP, NME2, DUSP4, RSAD2, MUC2, RNF128, CCR1, FBN1, RAD50, CD300A, CHI3L1, CISH, GPR84, IL21R, CCRL2, HAVCR1, LPAR2, CCR4, CD300LF
